Organism: Homo sapiens
Source: ChEA3 tissue library, upper GI
Content: genes co-expressed with the factor in samples of this tissue

Co-expressed genes (300):
FASN, LAMA5, ELF4, CAPN1, COL17A1, NACC1, ATP1A1, RP11-262H14.5, SACK1H, TSSK6, WNT3A, GEMIN8P4, PAX7, KRT5, TMEM250, MICALL1, UGT1A3, SCD, OR7C2, PADI3, ITGA6, EMX1, ADGRG1, ITGB4, EGFR,
SSTR5, RP11-434D2.11, BTBD16, SLC7A8, TIGD3, RAI1, DEFB126, RP11-603B24.2, KRT74, SUMF2, G6PD, ANKRD52, ALG1L6P, RP5-961K14.1, VAX2, RPS6KA4, RCC2, PKM, HOXD12, CDC25B, NEK2P4, TKT, GJA3, SLC25A5P5, EN1,
MTX1LP, ANXA8, HOXC13, FAM53A, KRT9, SLC9A3P2, HOXD11, KCNH4, HMX1, MTSS2, C1QL4, RP11-146E13.5, DUSP5P1, AJUBA, CCDC187, TLX1, KLRG2, WNT7B, RANGAP1, TEX19, KCNJ5-AS1, ULBP3, RP11-5P18.10, BNC1, VN1R20P,
LGALS3BP, RP11-989E6.13, ALX4, GPC1, ABHD17AP4, RP11-343C2.11, XRCC6P2, IRAK1, RP11-565P22.6, AGRN, HOXC10, TTLL12, AC018641.7, SPR, OAS3, NUP210, GTF2IP5, PRRC2B, POM121, FOXM1, AC005336.4, YWHAZP2, HNRNPA1P59, NUP188, CELSR2,
TP53TG5, LAMP1, GNB2, RP11-274B21.4, GTF3C1, FERMT1, EIF4H, SLC3A2, MMP13, NSUN2, XRCC6, H2BW1, XPOT, PCNPP1, UPF1, GAS2L1, SRP9P1, CDH3, LMNA, LHX3, RXRA, NCAPD2, HNRNPA1P26, SLC7A5, MMP14,
AARS1, PLXNA1, HCFC1, ADAR, SCRIB, POLD2P1, CCDC71, RP13-39P12.2, AL021546.6, TP63, GOT2, AHCY, ISG15, RP11-458F8.1, SLC1A3, MYBL2, WNT10A, EIF3B, HSFX1, PACSIN3, MFN2, PKDREJ, TAS2R38, ALDOA, RP11-80H5.5,
YWHAG, FOXN1, GRHL2, UGT1A2P, RFWD3, SERPINB5, POTEF, ANAPC2, HDGF, ST13P4, TBL1Y, ALPP, HOXD13, UNC13D, HMGA1P8, RP3-323B6.1, PRPS1P2, SAPCD2, JUP, EIF5A, ESPL1, PFN1, KLK6, FAM201B, PLK1,
MYOF, AZIN1, SHMT1, YBX1, RP4-641G12.4, ESPNL, PSPHP1, FBXW11P1, POLR2A, YBX1P2, RP11-571M6.15, EFNA2, SLC1A5, RANP1, TMED10P2, NAP1L4P2, CRYBB2, ELMO3, NUTM2G, EIF4G1, RPL7A, CYP26C1, PLEC, PPIAP9, PRB3,
MARS1, NUTM2F, ANLN, RHOD, HNRNPA3P10, FIBCD1, LMNB1, NGEF, NDOR1, GLUD1, TSSK5P, ATP2A2, ARTN, RNPEP, HNRNPA3P12, B4GALT5, SLC25A5, IQCJ-SCHIP1, PDLIM1, ANXA2P1, KLK4, GSR, SCRN1, VAV2, KLK14,
SETP14, SLC7A1, AC090945.1, CSE1L, TVP23C-CDRT4, CTD-2033A16.2, NHSL3, HELZ2, FBRS, GAPDHP38, INHA, KLK9, ZNF572, RP11-540B6.2, NECTIN1, TPX2, SHMT2, CEP55, MROH6, SRC, HNRNPA1P8, BNIP3P11, CHCHD2, ARF3, RP11-500M8.7,
GARS1, IFNL1, MCM4, SCDP1, EPB41L1, PABPC1, UBQLN1, ST6GALNAC2, HOXC9, ZNF488, RPL9P29, PPAN-P2RY11, PRNP, PKP1, RP11-293I14.2, CEP170B, PSAT1, TRIB3, CS, UGT1A6, CTC-308K20.3, PDIA3, RPN2, EIF3C, PAK6,
RP11-766H1.1, MCM7, ACTR2, HSPE1P3, IRX2-DT, CLUH, EIF5AP4, TEKTIP1, ALPG, LTBR, UBQLN4P1, PYGL, PXN, PSPH, RP11-598P20.3, YWHAZ, NONO, RAVER1, ACTG1P11, ACTG1P2, CCT6A, ANKRD63, TPI1P2, UCN2, PTBP1

Transcription factor: SREBF1 (sterol regulatory element binding transcription factor 1)
